Organism: Macaca mulatta
Source: Gene Ontology annotations
Aspect: biological process
Evidence codes: IBA biological aspect of ancestor

Genes annotated directly (1):
- TMEM245 (transmembrane protein 245): involved in, IBA

GO term: autoinducer AI-2 transmembrane transport
The process in which (2R,4S)-2-methyltetrahydrofuran-2,3,3,4-tetrol (autoinducer AI-2) is transported across a membrane. AI-2 is produced by prokaryotes and is believed to play a role in quorum sensing.
Identifier: GO:1905887
Synonyms: (2R,4S)-2-methyltetrahydrofuran-2,3,3,4-tetrol transmembrane transport; AI-2 transmembrane transport; autoinducer 2 transmembrane transport
Parent terms: is a polyol transmembrane transport
